Organism: Homo sapiens
Source: miEAA, miRBase Seed family mature

microRNAs (3):
- hsa-miR-146a-5p
- hsa-miR-146b-5p
- hsa-miR-7153-5p

microRNA set: GAGAACU
